Organism: Rattus norvegicus
Source: Alliance of Genome Resources disease annotations
Evidence codes: IEA electronic annotation

Associated genes (2):
- Ndufs6 (NADH:ubiquinone oxidoreductase subunit S6): implicated via orthology, IEA based on NDUFS6 (Hsa)
- Ndufs6-ps1 (NADH:ubiquinone oxidoreductase subunit S6, pseudogene 1): implicated via orthology, IEA based on NDUFS6 (Hsa)

Disease: nuclear type mitochondrial complex I deficiency 9
A nuclear type mitochondrial complex I deficiency that has material basis in homozygous or compound heterozygous mutation in the NDUFS6 gene on chromosome 5p15.33.
Identifier: DOID:0112073
Synonyms: MC1DN9; NDUFS6-RELATED CONDITION
Parent terms: is a autosomal recessive disease; is a nuclear type mitochondrial complex I deficiency
